ARID2 (AT-rich interaction domain 2)
Homo sapiens, ChEA3, ARCHS4 co-expression library

Content: the 300 genes whose expression follows the factor's most closely across public RNA-seq samples

Co-expressed genes (300):
TBL1XR1, CSNK1A1, PPP1CB, SRSF6, AEBP2, TLK1, LSM12, TRA2A, TMEM33, ETNK1, CACUL1, EIF4E, BAG4, TRIM59, HNRNPH1, PDS5B, ADNP, SKIL, LCLAT1, MAPK1IP1L, RO60, MMS22L, ANP32E, SAR1A, CAPZA1,
TOR1AIP2, CNOT9, CBX5, MORF4L1, PAFAH1B2, PTBP2, INO80D, ENAH, SBNO1, CASP2, TSPYL1, ZNF286A, MIER1, NHSL1, SDF4, TMEM209, LIN7C, FAM117B, TMTC3, CHP1, BARD1, SRSF3, THUMPD1, ZFX, RAP2C,
EIF2S3, NAA15, SOX4, DCUN1D1, PPP6R3, HELLS, CFL1, CXADR, RANBP17, DAAM1, MRPL42, ARID1B, ELOVL6, LCOR, NUCB1, THRAP3, ANKRD10, MARCHF6, RAB5C, KMT2C, SET, DPYSL2, UBA6, MDM4, MTPAP,
NR6A1, PTEN, PAN3, VSIG10, GNB2, PHACTR2, UBE4A, TULP4, DCP2, SUGT1, CARMIL1, TMED9, FNIP1, BCLAF1, SZRD1, MARCKS, ZNF518B, PLEKHA5, TNRC6B, RAB1B, SLX4IP, YKT6, SINHCAF, TIAL1, SERINC5,
POGZ, GAN, SYNJ2BP, FAM234B, EYA3, OCLN, N4BP2, TP53BP1, ZNF451, FANCM, ANKRD40, NELFB, SOX11, BPTF, DNAJC16, BROX, UBE2W, OAZ1, NUDT19, DCUN1D4, SRGAP2C, IGDCC4, BEND3, NUP155, THAP5,
RRP15, ZIC2, TMEM41B, RER1, ZNF286B, FAM76A, MGA, CLPTM1, WNK3, XRRA1, ZC3H4, NF1, RAB35, CBR4, SRP9, FUBP1, RAD52, CEP95, ATP6V0C, ZNF121, AASS, RAB21, DNMT3A, LMF2, EAF1,
SEC61A1, ZBTB44, GPBP1, RGPD5, PHIP, EIF4H, SKIDA1, APH1A, DCLRE1C, TMEM259, ATRX, TIGD1, ACADVL, GRINA, IAH1, TCERG1, DNAJA2, QSER1, SEC22B, MTF2, DNAJC5, ARRDC3, RALY, RBBP4, ARHGDIA,
CORO1B, BSG, CD81, PER2, TLE5, LHFPL5, TPD52L2, ARF6, THOC2, ATAD5, PARD6B, FLOT1, SLC30A7, P4HB, CHMP4B, NUP43, CSTF1, SCYL1, DNAJC3, CTDNEP1, WDR1, EFNA5, CAPZB, ZNF814, STON2,
MINK1, PFN1, SRGAP2B, MGAT4B, MOGS, SHPRH, IQCF3, TRAPPC2, CAPNS1, GNAI2, EXOSC6, ALG10B, PRKCSH, MPHOSPH9, PGGT1B, GIPC1, PNPLA6, BRWD1, ACVR2A, MTCH1, ANXA11, RPS9, SKA1, CHMP1A, ING3,
KIF20B, MAP7D1, CLTB, GNB1, ARL6IP4, U2AF2, CD151, ZNF850, KPNA2, ZNF292, CHD7, ATXN7L3, TMEM170A, PRPF39, TFE3, PKN1, PDK1, CENPB, MAP2K2, ABHD17A, AGO1, SMAD2, ISY1-RAB43, KANSL1L, UBE2M,
OGFR, LMAN2, SURF4, OTUD3, LAMP1, POGLUT1, LASP1, BAG6, ZNF284, TIA1, PPP1R9B, NUP107, DRAP1, SKA2, CHPF2, GTF2E1, ZNF738, FANCL, ZBTB37, LARP4B, ZNF518A, RBM42, MGAT1, DVL1, TUT4,
ZNF660, PRELID1, STUB1, RNH1, CRIPTO3, PLEKHM2, GSTCD, CDC42BPA, RAB3D, ATP6AP1, PPP1R12C, USP5, CENPE, CCND2, NFE2L1, AFG2A, PCMTD1, TBC1D24, SRSF10, ASPM, COPE, RIF1, PTPA, INTU, TGFBR1
